interleukin-4 receptor complex
Mus musculus, Gene Ontology annotations

A protein complex that binds interleukin-4 (IL-4) and consists of an alpha chain that binds IL-4 with high affinity and a gamma common chain that also forms part of the interleukin-2 receptor.

Identifier: GO:0016516
Synonyms: IL-4 receptor complex
Parent terms: is a plasma membrane signaling receptor complex
Aspect: cellular component
Evidence codes: IEA electronic annotation; ISO sequence orthology

Genes annotated directly (4):
- Il4ra (interleukin 4 receptor, alpha): part of, IEA; ISO
- Il2rg (interleukin 2 receptor, gamma chain): part of, IEA; ISO
- Il13ra1 (interleukin 13 receptor, alpha 1): part of, IEA; ISO
- Il4 (interleukin 4): part of, ISO
